Organism: Homo sapiens
Source: GTRD 20.06 (part 3 of 4)
Method: at least one ChIP-seq meta-cluster of the factor in the promoter, -1000 to +100 bp from the transcription start site

Bound genes, continued:
IGF2BP1, IGFALS, IGFBP2, IGFBP3, IGFBP4, IGFLR1, IGHA1, IGHD1-26, IGHD3-10, IGHD3-16, IGHD3-3, IGHD3-9, IGHD6-25, IGHE, IGHEP1, IGKC, IGLC4, IGLJ4, IGLV2-33, IGLVIV-53, IGSF11, IGSF3, IGSF5, IGSF9, IK,
IKBIP, IKBKG, IKZF2, IL12B, IL16, IL17C, IL17D, IL17RB, IL17RC, IL17RD, IL18BP, IL1RAP, IL1RN, IL20, IL20RA, IL23A, IL32, IL4R, IL5, IL5RA, IL6R, IL6ST, IL6ST-DT, IL7R, ILF3,
ILF3-DT, ILK, IMMP2L, IMMT, IMP3, IMPA1, IMPA2, INAVA, INCENP, INF2, ING1, ING3, ING4, ING5, INHA, INHBE, INKA2, INKA2-AS1, INO80C, INO80E, INPP4B, INPP5A, INPP5B, INPP5D, INPP5F,
INPP5K, INPPL1, INSIG2, INSYN1, INTS1, INTS10, INTS11, INTS12, INTS13, INTS14, INTS15, INTS2, INTS3, INTS4, INTS5, INTS7, INTS8, INTS9, INVS, IP6K2, IPMK, IPO11, IPO13, IPO4, IPO7,
IPPK, IQANK1, IQCB1, IQCH, IQCH-AS1, IQCN, IQGAP1, IQGAP2, IQGAP3, IQSEC1, IRAG1-AS1, IRAK1, IRAK3, IRF2, IRF2-DT, IRF2BP2, IRF3, IRF5, IRF6, IRGQ, IRX3, IRX4, IRX4-DT, ISCA1, ISCU,
ISG15, ISG20, ISG20L2, ISL2, ISLR2, IST1, ISY1, ISY1-RAB43, ITCH, ITFG2, ITFG2-AS1, ITGA3, ITGA5, ITGA7, ITGAE, ITGAL, ITGAM, ITGAX, ITGB1, ITGB1-DT, ITGB1BP1, ITGB2, ITGB5, ITGB8, ITM2C,
ITPK1, ITPKB, ITPKB-IT1, ITPKC, ITPR1, ITPR2, ITPR3, ITPRID2, ITSN2, IVL, IVNS1ABP, IZUMO1, JADE1, JADE2, JAG1, JAG2, JAK1, JAK2, JAKMIP1-DT, JARID2, JCHAIN, JKAMP, JMJD1C, JMJD4, JMJD6,
JOSD1, JPT1, JPT2, JRK, JSRP1, JUN, JUNB, JUND, JUP, KALRN, KANK1, KANK2, KANSL1, KANSL1-AS1, KANSL1L, KANSL3, KARS1, KAT2A, KAT5, KAT6A, KAT6B, KAT8, KATNA1, KATNIP, KAZALD1,
KAZALD1-DT, KBTBD11-OT1, KBTBD2, KBTBD4, KBTBD6, KBTBD6-DT, KBTBD8, KCNAB2, KCNC2, KCNE1, KCNF1, KCNG3, KCNH2, KCNH6, KCNIP4, KCNJ11, KCNJ15, KCNJ9, KCNK1, KCNK5, KCNMB3, KCNN4, KCNQ1OT1, KCNQ4, KCNQ5,
KCNS3, KCNT1, KCTD1, KCTD10, KCTD11, KCTD13, KCTD15, KCTD16, KCTD17, KCTD2, KCTD21, KCTD21-AS1, KCTD3, KCTD5, KCTD6, KDELR2, KDM1A, KDM1B, KDM2A, KDM2B, KDM3A, KDM4A, KDM4B, KDM4C, KDM4D,
KDM5C, KDM6A, KDM6B, KDM8, KEAP1, KGD4, KHDC1, KHDC1-AS1, KHDRBS1, KHDRBS3, KHK, KHNYN, KIAA0040, KIAA0513, KIAA0586, KIAA0753, KIAA0930, KIAA1191, KIAA1191P2, KIAA1217, KIAA1614, KIAA1671, KIAA1958, KICS2, KIF11,
KIF12, KIF14, KIF16B, KIF18A, KIF18B, KIF20A, KIF20B, KIF21A, KIF22, KIF23, KIF23-AS1, KIF26A, KIF26B, KIF27, KIF2A, KIF2C, KIF3A, KIF3B, KIF4A, KIF5C, KIFAP3, KIFBP, KIFC2, KIN, KITLG,
KIZ, KLC1, KLF10, KLF11, KLF13, KLF3, KLF4, KLF7, KLF8, KLHDC2, KLHDC7A, KLHDC8A, KLHL12, KLHL2, KLHL20, KLHL24, KLHL27, KLHL28, KLHL38, KLHL42, KLHL6, KLHL7, KLK6, KLK8, KLLN,
KLRG1, KMT2B, KMT2C, KMT2D, KMT5A, KNDC1, KPNA2, KPNA4, KPNA7, KPNB1, KPNB1-DT, KRABD2, KRABD3, KRAS, KREMEN1, KRR1, KRT10, KRT10-AS1, KRT13, KRT15, KRT18, KRT19, KRT23, KRT39, KRT4,
KRT42P, KRT5, KRT7, KRT7-AS, KRT79, KRT8, KRT80, KRT8P20, KRT9, KRTAP4-11, KRTAP5-14P, KRTAP5-AS1, KRTDAP, KSR1, KXD1, KY, KYAT1, L1CAM, L2HGDH, L3HYPDH, LACC1, LACTB2-AS1, LAD1, LAMA3, LAMA5,
LAMB1, LAMC1, LAMP1, LAMTOR1, LAMTOR2, LAMTOR4, LAMTOR5, LAMTOR5-AS1, LAP3, LAPTM4A, LARGE1, LARGE2, LARP1, LARP1B, LARP4, LARP4B, LARP7, LARS1, LAS1L, LASP1, LATS2, LBHD1, LCA5L, LCEP1, LCMT1,
LCMT1-AS1, LCN12, LCN8, LCOR, LDAH, LDB1, LDHA, LDHD, LDLR, LDLRAD4, LEFTY3P, LEMD2, LEMD3, LENG1, LENG9, LEO1, LEPR, LEPROT, LEPROTL1, LETM1, LETMD1, LFNG, LGALS1, LGALS3, LGALS3BP,
LGALS4, LHFPL2, LHFPL7, LHPP, LHX1, LHX3, LHX4, LHX9, LIAS, LIAT1, LIFR, LIFR-AS1, LIG4, LIMA1, LIMCH1, LIMD2, LIME1, LIMS1, LIN37, LIN54, LINC00052, LINC00208, LINC00240, LINC00304, LINC00311,
LINC00323, LINC00365, LINC00426, LINC00454, LINC00467, LINC00471, LINC00472, LINC00485, LINC00494, LINC00528, LINC00536, LINC00662, LINC00667, LINC00668, LINC00706, LINC00838, LINC00853, LINC00857, LINC00867, LINC00881, LINC00885, LINC00886, LINC00933, LINC00939, LINC00954,
LINC00957, LINC01016, LINC01053, LINC01082, LINC01093, LINC01116, LINC01134, LINC01159, LINC01235, LINC01250, LINC01258, LINC01264, LINC01270, LINC01275, LINC01287, LINC01291, LINC01336, LINC01342, LINC01359, LINC01411, LINC01431, LINC01451, LINC01460, LINC01482, LINC01483,
LINC01484, LINC01485, LINC01503, LINC01504, LINC01508, LINC01523, LINC01551, LINC01555, LINC01569, LINC01623, LINC01639, LINC01656, LINC01664, LINC01671, LINC01682, LINC01686, LINC01730, LINC01738, LINC01767, LINC01778, LINC01816, LINC01833, LINC01843, LINC01931, LINC01962,
LINC01978, LINC01992, LINC01993, LINC02026, LINC02028, LINC02069, LINC02102, LINC02130, LINC02139, LINC02247, LINC02250, LINC02282, LINC02317, LINC02321, LINC02343, LINC02356, LINC02408, LINC02418, LINC02445, LINC02453, LINC02465, LINC02466, LINC02482, LINC02518, LINC02524,
LINC02532, LINC02541, LINC02569, LINC02577, LINC02579, LINC02593, LINC02609, LINC02614, LINC02620, LINC02623, LINC02652, LINC02658, LINC02669, LINC02709, LINC02747, LINC02757, LINC02763, LINC02766, LINC02798, LINC02846, LINC02851, LINC02863, LINC02870, LINC02872, LINC02880,
LINC02889, LINC02897, LINC02899, LINC02912, LINC02915, LINC02950, LINC02980, LINC02985, LINC02987, LINC02997, LINC03009, LINC03011, LINC03033, LINC03051, LINC03052, LINC03053, LINC03062, LINC03100, LINC03122, LINC03125, LINC03143, LINC03146, LIPA, LIPT1, LIPT2,
LIPT2-AS1, LLGL2, LLPH, LLPH-DT, LMAN1L, LMAN2, LMAN2L, LMBR1, LMBR1L, LMBRD2, LMCD1, LMF1, LMF2, LMLN, LMNA, LMNB1, LMNB1-DT, LMO2, LMTK1, LNCATV, LNCOC1, LNCOG, LNPEP, LNPK, LNX2,
LOC100128770, LOC100129774, LOC100288590, LOC100420057, LOC100420845, LOC100422671, LOC100506235, LOC100506405, LOC100507250, LOC100631258, LOC100652758, LOC100996437, LOC101926907, LOC101926956, LOC101927344, LOC101927468, LOC101927993, LOC101928053, LOC101928450, LOC101928796, LOC101928994, LOC101929269, LOC101929270, LOC101929408, LOC101929470,
LOC101929566, LOC101929609, LOC101929698, LOC101930276, LOC102724023, LOC102724551, LOC105369728, LOC105369885, LOC105370047, LOC105370103, LOC105370409, LOC105370532, LOC105370777, LOC105370921, LOC105371046, LOC105371062, LOC105371083, LOC105371129, LOC105371430, LOC105371762, LOC105371773, LOC105372295, LOC105372430, LOC105372710, LOC105372725,
LOC105372988, LOC105374629, LOC105374796, LOC105375303, LOC105375610, LOC105376034, LOC105376292, LOC105379109, LOC107984948, LOC107985020, LOC107986277, LOC107986400, LOC107986951, LOC112268032, LOC112268176, LOC122526780, LOC124900192, LOC124900200, LOC124900268, LOC124900275, LOC124900305, LOC124900339, LOC124900380, LOC124900399, LOC124900530,
LOC124901355, LOC124901405, LOC124901582, LOC124901990, LOC124902108, LOC124902280, LOC124902453, LOC124902769, LOC124903398, LOC124903523, LOC124903567, LOC124903629, LOC124903956, LOC124904154, LOC124904382, LOC124904542, LOC124904642, LOC124904695, LOC124904890, LOC124904917, LOC124905092, LOC124905119, LOC124905134, LOC124905170, LOC124906209,
LOC124906892, LOC124907725, LOC124907878, LOC124907978, LOC124909376, LOC388282, LOC390332, LOC645967, LOC646012, LOC730098, LOC730668, LOC93429, LOH12CR2, LONP1, LOXL1-AS1, LOXL3, LOXL4, LPAR1, LPAR2, LPAR5, LPCAT1, LPCAT3, LPIN1, LPIN3, LPP,
LPP-AS2, LRATD1, LRBA-AS1, LRCH4, LRFN4, LRG1, LRIF1, LRIG1, LRIG3, LRIG3-DT, LRP10, LRP2BP, LRP3, LRP4-AS1, LRP5, LRP5L, LRP6, LRR1, LRRC1, LRRC10B, LRRC14, LRRC15, LRRC23, LRRC28, LRRC32,
LRRC34, LRRC37A3, LRRC37A5P, LRRC41, LRRC45, LRRC46, LRRC51, LRRC56, LRRC57, LRRC58, LRRC59, LRRC61, LRRC70, LRRC71, LRRC74B, LRRC8A, LRRC8B, LRRC8C, LRRC8E, LRRCC1, LRRFIP1, LRRK1, LRRN2, LRSAM1, LRTM2,
LRWD1, LSAMP, LSM1, LSM10, LSM2, LSM4, LSM5, LSM7, LSM8, LSR, LSS, LTA4H, LTAP1, LTB4R, LTBP1, LTBP3, LTBP4, LTBR, LTC4S, LTK, LTN1, LTO1, LUC7L2, LUC7L3, LUCAT1,
LUZP1, LXN, LY6D, LY6E, LY6S-AS1, LY96, LYAR, LYLDT1, LYN, LYNX1, LYPD5, LYPLA1, LYPLA2, LYRM1, LYRM9, LYSET, LYSMD1, LYSMD3, LYZ, LZIC, LZTS2, M1AP, M6PR, MAB21L3, MACC1,
MACF1, MACIR, MACROD1, MACROD2, MACROH2A1, MAD1L1, MAD2L1, MADCAM1, MADD, MAF1, MAFA, MAFF, MAFK, MAG, MAGED1, MAGEF1, MAGOH, MAGOHB, MAK, MAK16, MAL2, MALAT1, MALL, MALSU1, MALT1,
MAMDC4, MAN1A2, MAN1B1, MAN1B1-DT, MAN1C1, MAN2A1, MAN2A2, MAN2C1, MANEA-DT, MANEAL, MANF, MANSC1, MAOA, MAOB, MAP1A, MAP1LC3B, MAP1LC3B2, MAP2K1, MAP2K2, MAP3K1, MAP3K11, MAP3K13, MAP3K2, MAP3K2-DT, MAP3K20,
MAP3K21, MAP3K5, MAP3K7, MAP3K8, MAP3K9, MAP3K9-DT, MAP4K1, MAP4K2, MAP4K3-DT, MAP7, MAP7-AS1, MAPK10, MAPK11, MAPK15, MAPK1IP1L, MAPK3, MAPK6, MAPK6-DT, MAPK8, MAPK8IP3, MAPK9, MAPKAP1, MAPKAPK2, MAPKAPK3, MAPKAPK5,
MAPKAPK5-AS1, MARCHF10, MARCHF10-DT, MARCHF2, MARCHF5, MARCHF6, MARCHF6-DT, MARCHF8, MARF1, MARK2, MARK3, MARK4, MARS1, MARS2, MARVELD3, MAST1, MAST2, MAST4, MASTL, MAT2A, MATCAP2, MATR3, MAZ, MB, MBD3L1,
MBD4, MBD6, MBLAC1, MBOAT1, MBTD1, MBTPS1, MCAM, MCC, MCCC1, MCCC2, MCF2L, MCF2L2, MCFD2, MCM2, MCM3, MCM3AP, MCM3AP-AS1, MCM4, MCM5, MCM6, MCM7, MCM8, MCM9, MCMBP, MCOLN1,
MCPH1, MCPH1-DT, MCRIP2, MCUB, MDFI, MDFIC, MDH2, MDM2, MDN1, ME2, ME3, MECP2, MED10, MED11, MED12, MED12L, MED13, MED15, MED17, MED18, MED20, MED21, MED24, MED26, MED27,
MED28, MED28-DT, MED28P3, MED29, MED30, MED31, MED6, MED8, MED9, MEF2A, MEF2C, MEF2C-AS1, MEF2C-AS2, MEF2D, MEGF6, MEGF8, MEGF9, MEIG1, MEIOC, MELK, MELTF, MELTF-AS1, MEMO1, MEN1, MEPCE,
MEST, MET, METAP1, METAP1D, Metazoa_SRP, METRN, METTL13, METTL15, METTL17, METTL21A, METTL25, METTL25B, METTL26, METTL2A, METTL2B, METTL6, METTL9, MEX3B, MFAP4, MFF, MFF-DT, MFN2, MFNG, MFSD1, MFSD11,
MFSD12, MFSD8, MGAT1, MGAT2, MGAT3, MGAT4A, MGAT5, MGAT5B, MGLL, MGMT, MGP, MGRN1, MIA2, MIA3, MIATNB, MIB1, MIB2, MICAL1, MICAL2, MICAL3, MICALL1, MICALL2, MICOS10, MICOS10-DT, MICU1,
MICU2, MID1, MID1IP1, MIDEAS, MIDEAS-AS1, MIDN, MIEF1, MIER1, MIF, MIF4GD, MIF4GD-DT, MIGA1, MIIP, MIMS1, MINDY1, MINDY2, MINDY2-DT, MINDY3, MINDY4, MINK1, MINPP1, MIOS, MIOX, MIPEPP3, MIR1250,
MIR1289-1, MIR1302-3, MIR1305, MIR132, MIR149, MIR17HG, MIR185, MIR190B, MIR191, MIR194-2HG, MIR199A2, MIR203A, MIR210, MIR210HG, MIR2113HG, MIR212, MIR22HG, MIR23A, MIR26A1, MIR27A, MIR3142HG, MIR3153, MIR3158-2, MIR3168, MIR3187,
MIR3188, MIR324, MIR3613, MIR3622B, MIR3651, MIR3678, MIR3912, MIR3936HG, MIR425, MIR4259, MIR4328, MIR4422HG, MIR4449, MIR4470, MIR4471, MIR4488, MIR4500HG, MIR4505, MIR4512, MIR4513, MIR4515, MIR4519, MIR4530, MIR4531, MIR4634,
MIR4638, MIR4664, MIR4669, MIR4672, MIR4674, MIR4681, MIR4690, MIR4692, MIR4710, MIR4713HG, MIR4734, MIR4754, MIR4757, MIR4774, MIR4795, MIR4799, MIR505, MIR5091, MIR5093, MIR5188, MIR5189, MIR548AL, MIR548AU, MIR548AV, MIR548AW,
MIR548AY, MIR550A1, MIR550A2, MIR550B1, MIR550B2, MIR551A, MIR5582, MIR5680, MIR5684, MIR5691, MIR5694, MIR5695, MIR5696, MIR5699, MIR5700, MIR5707, MIR584, MIR596, MIR6070, MIR6080, MIR6124, MIR6165, MIR635, MIR647, MIR662,
MIR6715A, MIR6715B, MIR6754, MIR6775, MIR6784, MIR6803, MIR6811, MIR6821, MIR6853, MIR6891, MIR7-2, MIR7150, MIR7155, MIR762HG, MIR7845, MIR8059, MIR8073, MIR8077, MIR9-1, MIR9-1HG, MIR9-3HG, MIR99AHG, MIS12, MISFA, MISP,
MISP3, MIX23, MKKS, MKLN1, MKLN1-AS, MKRN1, MKRN2, MKS1, MLEC, MLF1, MLF1-DT, MLLT3, MLLT6, MLPH, MLST8, MLX, MLXIP, MMAB, MMD, MMP24, MMP24OS, MMP26, MMS22L, MMUT, MNT,
MOAP1, MOB4, MOCS1, MOCS2, MOCS2-DT, MOCS3, MOGAT2, MOK, MON1B, MON2, MORC2, MORC2-AS1, MORF4L1, MORF4L2, MORN1, MORN5, MOV10, MPC1, MPC2, MPDU1-AS1, MPG, MPHOSPH10, MPHOSPH6, MPHOSPH8, MPIG6B,
MPND, MPP2, MPPE1, MPRIP, MPST, MPV17L2, MPZL2, MPZL3, MRAS, MRC2, MREG, MRFAP1, MRFAP1L1, MRFAP1L2, MRGBP, MRM1, MRM2, MRM3, MRNIP, MRNIP-DT, MROH1, MROH6, MROH7, MROH7-TTC4, MRPL10,
MRPL11, MRPL12, MRPL14, MRPL17, MRPL20, MRPL20-AS1, MRPL22, MRPL24, MRPL3, MRPL32, MRPL34, MRPL36, MRPL37, MRPL38, MRPL4, MRPL41, MRPL43, MRPL44, MRPL45, MRPL46, MRPL49, MRPL50, MRPL51, MRPL57, MRPS11,
MRPS14, MRPS16, MRPS18A, MRPS18B, MRPS18C, MRPS2, MRPS23, MRPS25, MRPS27, MRPS28, MRPS30, MRPS30-DT, MRPS31, MRPS33, MRPS34, MRPS35, MRPS7, MRPS9, MRRF, MRS2, MRTFA, MSANTD2, MSANTD2-AS1, MSH2, MSH5,
MSH5-SAPCD1, MSH6, MSI2, MSL2, MSMB, MSMP, MSRB1, MSRB2, MSX2, MT1X, MT2A, MTA1, MTA2, MTAP, MTARC1, MTCH1, MTCH2, MTCO3P47, MTCP1, MTCYBP42, MTDH, MTDHP1, MTERF2, MTERF3, MTERF4,
MTF2, MTFP1, MTFR1, MTFR1L, MTFR2, MTG1, MTG2, MTHFD1L, MTHFD2, MTHFD2L, MTHFR, MTHFS, MTHFSD, MTIF2, MTIF3, MTM1, MTMR12, MTMR4, MTMR9, MTMR9LP, MTNAP1, MTPN, MTRES1, MTRF1L, MTRR,
MTSS1, MTTP, MTUS1, MTUS1-DT, MUC1, MUC12, MUC5B, MUC6, MUCL1, MUL1, MUS81, MVB12A, MVB12B, MVK, MX1, MXD1, MXI1, MYADM, MYB, MYBBP1A, MYBL1, MYBL2, MYBPC1, MYCBP2, MYCNOS,
MYCT1, MYD88, MYEOV, MYH10, MYH9, MYH9-DT, MYL12-AS1, MYL12A, MYL12B, MYL6, MYL6B, MYL6B-AS1, MYLIP, MYLK, MYO15A, MYO15B, MYO18A, MYO18B, MYO19, MYO1B, MYO1C, MYO1E, MYO5B, MYO5C, MYO6,
MYO9A, MYO9B, MYOF, MYOG, MYORG, MYOT, MYOZ3, MYPOP, MYRF, MYT1, MYZAP, MZF1, MZT1, MZT2A, MZT2B, N4BP2L2, N4BP3, NAA10, NAA15, NAA16, NAA35, NAA50, NAA60, NAAA, NAALADL2,
NAB2, NABP2, NACA4P, NACAP8, NADK, NADK2, NADSYN1, NAGK, NAIF1, NALT1, NAMPT, NAMPT-AS1, NANP, NANS, NAP1L4, NAPA, NAPB, NAPEPLD, NAT10, NAT8, NAT9, NAV2, NAV2-AS5, NAV3, NAXD,
NBEAL1, NBN, NBPF1, NBPF12, NBPF19, NBPF25P, NBPF3, NBR1, NCALD, NCAPD2, NCAPG, NCAPG2, NCBP2, NCBP2AS2, NCCRP1, NCEH1, NCF2, NCF4-AS1, NCK2, NCKAP5-AS2, NCMAP, NCOA1, NCOA2, NCOA3, NCOA4,
NCOA5, NCOR2, NDC1, NDE1, NDFIP2, NDFIP2-AS1, NDN, NDOR1, NDRG1, NDRG4, NDST1, NDST2, NDUFA1, NDUFA10, NDUFA12, NDUFA13, NDUFA2, NDUFA3, NDUFA6, NDUFA6-DT, NDUFA7, NDUFA8, NDUFA9, NDUFAB1, NDUFAF3,
NDUFAF5, NDUFAF7, NDUFAF8, NDUFB1, NDUFB10, NDUFB10P2, NDUFB11, NDUFB4, NDUFB7, NDUFB9, NDUFC1, NDUFC2, NDUFC2-KCTD14, NDUFS1, NDUFS2, NDUFS3, NDUFS6, NDUFS7, NDUFV1, NDUFV1-DT, NDUFV2, NDUFV2-AS1, NDUFV3, NEAT1, NEB,
NECAB3, NECAP2, NECTIN1, NECTIN2, NECTIN3, NEDD4L, NEGR1, NEK2, NEK8, NEK9, NELFA, NELFB, NELFCD, NELFE, NELL1, NEMP1, NEMP2, NEMP2-DT, NET1, NETO1, NEU1, NEURL2, NEURL4, NEUROG3, NF2,
NFASC, NFATC2, NFATC3, NFATC4, NFE2L1, NFE2L1-DT, NFE2L2, NFIC, NFKB1, NFKBIA, NFKBIZ, NFX1, NFXL1, NGDN, NGEF, NGLY1, NGRN, NHERF1, NHERF2, NHLRC1, NHLRC3, NHP2, NHSL1, NIBAN2, NICN1,
NIF3L1, NIFK, NIM1K, NINJ1, NINJ2, NINJ2-AS1, NINL, NIP7, NIPA2, NIPAL1, NIPAL2, NIPAL3, NIPBL, NIPSNAP2, NIPSNAP3A, NIT1, NKAIN4, NKAP, NKAPP1, NKIRAS1, NKPD1, NKTR, NKX3-1, NLRP3, NME3,
NME6, NMNAT1, NMNAT3, NMRAL1, NMRK1, NMT1, NNAT, NNMT, NOA1, NOC2L, NOC3L, NOC4L, NODAL, NOL3, NOL4L, NOL6, NOL7, NOLC1, NONO, NOP10, NOP14, NOP16, NOP56, NOPCHAP1, NORAD,
NOSIP, NOSTRIN, NOTCH1, NOXO1, NPAP1P4, NPAT, NPEPPS, NPHP3, NPHP3-ACAD11, NPHS1, NPL, NPM1, NPR3, NPRL3, NPTX1, NPTX2, NPW, NQO1, NQO1-DT, NR0B2, NR1D1, NR1H2, NR1H3, NR2C1, NR2C2,
NR2F2, NR2F6, NR3C1, NR3C2, NR4A1, NR4A3, NRAS, NRBF2, NRBP1, NRCAM, NRDC, NRDE2, NRG4, NRIP1, NRP1, NRP2, NRSN2, NRSN2-AS1, NRXN1, NRXN2, NRXN3, NSD2, NSD3, NSL1, NSMAF,
NSMCE1, NSMCE2, NSUN2, NSUN3, NSUN4, NSUN5, NSUN6, NT5DC3, NT5DC4, NT5E, NTAN1, NTF4, NTHL1, NTM-AS3, NTMT1, NTNG2, NTPCR, NTRK2, NUB1, NUBP2, NUBPL, NUCB1, NUCB2, NUDCD3, NUDT1,
NUDT16, NUDT16-DT, NUDT16L1, NUDT16L2P, NUDT19, NUDT3, NUDT4, NUDT5, NUDT7, NUDT8, NUDT9, NUMA1, NUP107, NUP133, NUP155, NUP188, NUP205, NUP214, NUP42, NUP43, NUP50, NUP50-DT, NUP62CL, NUP85, NUP88,
NUP93, NUP98, NUS1, NUTF2, NUTM1, NXF1, OAS3, OAZ1, OAZ2, OAZ3, OBSL1, OCEL1, OCIAD1, OCIAD2, ODAD2, ODAD3, ODAD4, ODC1, ODF2, ODR4, OGDH, OGFOD2, OGFR, OGFR-AS1, OGT,
OLFM1, OLMALINC, OLR1, OMA1, ONECUT1, OPA1, OPA3, OPLAH, OPRD1, OR10J6P, OR4D11, OR51B2, OR6M2P, OR7E14P, ORAI1, ORC1, ORC3, ORC6, ORMDL1, ORMDL3, OS9, OSBPL10, OSBPL1A, OSBPL5, OSBPL8,
OSCAR, OSCP1, OSER1, OSER1-DT, OSGEP, OSGIN1, OSGIN2, OSR2, OST4, OSTF1, OSTM1, OTOF, OTOP2, OTUB1, OTUD1, OTUD4, OTUD5, OTUD6B, OTUD6B-AS1, OTUD7B, OTULIN, OTULIN-DT, OVCA2, OVGP1, OVOL1,
OVOL2, OXA1L, OXA1L-DT, OXLD1, OXNAD1, OXR1, OXSM, OXSR1, P2RX4, P2RX7, P2RY2, P2RY4, P2RY6, P3H1, P3H4, P4HA2, P4HA3-AS1, P4HB, P4HTM, PA2G4, PAAF1, PABIR1, PABPC4, PABPC4L, PABPN1,
PACRG-AS1, PACS1, PACSIN2, PADI2, PADI4, PAF1, PAFAH1B1, PAFAH1B2, PAG1, PAH, PAIP1, PAK2, PAK4, PALB2, PALM, PALS1, PAM, PAM16, PAN2, PANK3, PANK4, PAOX, PAPLN, PAPOLA, PAPOLG,
PAPSS1, PAQR4, PAQR5, PAQR8, PARD3, PARD6A, PARD6B, PARG, PARGP1, PARK7, PARL, PARN, PARP14, PARP3, PARP4, PARP6, PARP9, PARVB, PATJ, PAX6, PAX8-AS1, PAX9, PBX1, PC, PCAT19,
PCBD2, PCBP1-AS1, PCBP2, PCCA, PCCB, PCDH1, PCDH12, PCDH7, PCDH9, PCDHA8, PCDHAC1, PCDHB15, PCED1B, PCED1B-AS1, PCED1CP, PCF11, PCGF1, PCGF2, PCGF5, PCK1, PCK2, PCLAF, PCM1, PCMT1, PCMTD1,
PCMTD2, PCNA, PCNT, PCNX3, PCNX4, PCNX4-DT, PCOLCE, PCOLCE-AS1, PCSK4, PCSK7, PCTP, PCYOX1L, PCYT1A, PCYT2, PDCD2, PDCD2L, PDCD5, PDCD6, PDCD6IP, PDCL, PDCL3, PDE2A, PDE3B, PDE4D, PDE4D-AS1,
PDE4DIP, PDE6A, PDE6H, PDE7A, PDE8A, PDF, PDGFB, PDHX, PDIA4, PDIA6, PDK1, PDK2, PDK3, PDK4, PDLIM1, PDLIM2, PDLIM3, PDLIM5, PDLIM7, PDPR, PDPR2P, PDRG1, PDS5A, PDS5B, PDSS1,
PDSS2, PDXDC1, PDXK, PDZD11, PDZD2, PDZD7, PDZK1, PEAK1, PEAR1, PEBP4, PEDS1, PEDS1-UBE2V1, PELI2, PELI3, PELP1, PER1, PER2, PER3, PERP, PEX11G, PEX12, PEX14, PEX16, PEX19, PEX2,
PEX26, PEX5, PEX6, PFDN1, PFDN2, PFKFB2, PFKFB3, PFKFB3-AS1, PFKFB4, PFKM, PFN1, PGAM1, PGAM1P11, PGAM5, PGAP2, PGAP4, PGBD5, PGK1, PGLYRP2, PGM2L1, PGP, PGR, PGRMC2, PGS1, PHACTR4,
PHAX, PHB1, PHB2, PHC2, PHETA1, PHF1, PHF10, PHF11, PHF12, PHF19, PHF20L1, PHF21B, PHF23, PHF3, PHF5A, PHF7, PHKA2, PHKG2, PHLDA2, PHLDB1, PHLDB2, PHLDB3, PHLPP1, PHLPP2, PHOSPHO1,
PHPT1, PHTF2, PI4K2A, PI4K2B, PI4KA, PI4KB, PIAS4, PIBF1, PICALM, PIDD1, PIERCE1, PIERCE2, PIGA, PIGB, PIGBOS1, PIGC, PIGF, PIGH, PIGL, PIGM, PIGT, PIGV, PIGW, PIK3C2B, PIK3C3,
PIK3CA, PIK3CA-DT, PIK3CG, PIK3IP1, PIK3R1, PIK3R2, PIK3R3, PIKFYVE, PIM1, PIM3, PIMREG, PINX1, PIP4K2C, PIP4P1, PIP5K1A, PIP5K1C, PIP5KL1, PIPOX, PIR, PISD, PITPNA-AS1, PITPNB, PITPNC1, PITPNM1, PITPNM2,
PITPNM3, PITX1, PITX1-AS1, PITX2, PIWIL4, PJA2, PKD1L2, PKD1P3, PKD2L2, PKHD1L1, PKIB, PKM, PKMYT1, PKN1, PKN2, PKP2, PKP3, PKP4, PKP4-AS1, PLA2G15, PLA2G4B, PLA2G4D, PLA2G4E-AS1, PLA2G6, PLAA,
PLAAT3, PLAC1, PLAGL2, PLAUR, PLBD2, PLCD3, PLCE1, PLCG1, PLCH2, PLCL2, PLCXD1, PLD1, PLD3, PLD6, PLEC, PLEK2, PLEKHA3, PLEKHA7, PLEKHA8, PLEKHB2, PLEKHG2, PLEKHG5, PLEKHG6, PLEKHH2, PLEKHH3,
PLEKHJ1, PLEKHO2, PLEKHS1, PLGRKT, PLIN2, PLIN3, PLK1, PLK2, PLK4, PLOD1, PLOD2, PLOD3, PLPP1, PLPP6, PLSCR1, PLSCR3, PLSCR4, PLXDC1, PLXNA1, PLXNA3, PLXNB1, PLXNB2, PLXNB3, PLXND1, PMAIP1,
PMEL, PMF1, PMF1-BGLAP, PML, PMP22, PMPCA, PMS1, PMS2, PMS2CL, PMS2P3, PMS2P4, PMVK, PNISR, PNKD, PNKP, PNMA1, PNMT, PNN, PNP, PNPLA1, PNPLA2, PNPLA6, PNPLA7, PNPLA8, PNRC1,
PNRC1-DT, PNRC2, POC5, POFUT1, POFUT2, POGK, POLA1, POLA2, POLD1, POLD2, POLD3, POLD4, POLDIP2, POLDIP3, POLE, POLG2, POLI, POLK, POLM, POLN, POLR1B, POLR1C, POLR1F, POLR1G, POLR2B,
POLR2C, POLR2D, POLR2H, POLR2J4, POLR2K, POLR2LP1, POLR2M, POLR3B, POLR3GL, POLR3H, POLR3K, POM121, POM121C, POMP, PON3, POP1, POP4, POP5, POP7, POPDC1, POPDC1-AS1, POR, POT1, POU2AF3, POU2F1,
POU2F3, POU6F1, PPA1, PPAN, PPAN-P2RY11, PPARA, PPARD, PPDPF, PPFIA1, PPFIA4, PPFIBP2, PPHLN1, PPIA, PPIB, PPIC, PPID, PPIL2, PPIL3, PPIL4, PPIP5K2, PPL, PPM1D, PPM1F, PPM1G, PPM1H,
PPM1K, PPM1K-DT, PPM1M, PPM1N, PPME1, PPOX, PPP1CA, PPP1R10, PPP1R11, PPP1R12A, PPP1R12B, PPP1R12C, PPP1R13B, PPP1R13L, PPP1R15B, PPP1R16A, PPP1R21, PPP1R35, PPP1R37, PPP1R3B, PPP1R3C, PPP1R3D, PPP1R3E, PPP1R8, PPP1R9A,
PPP1R9B, PPP2CA, PPP2CB, PPP2R1A, PPP2R2D, PPP2R3A, PPP2R3B, PPP2R5C, PPP2R5E, PPP3CA, PPP3CC, PPP3R1, PPP4C, PPP4R1, PPP5C, PPP5D1P, PPP6R1, PPRC1, PPWD1, PQBP1, PRAC2, PRAF2, PRAG1, PRANCR, PRCP,
PRDM1, PRDM10, PRDM11, PRDM15, PRDM2, PRDM7, PRDM8, PRDM9, PRDX2, PRDX5, PRDX6, PREB, PRECSIT, PRELID1, PRELID2, PRELID3B, PREPL, PREX1, PRICKLE3, PRIM1, PRIMPOL, PRKAB1, PRKAB1-AS1, PRKACA, PRKAG1,
PRKAG2, PRKAR1A, PRKAR2B, PRKCD, PRKCE, PRKCH, PRKCSH, PRKCZ, PRKD1, PRKD2, PRKDC, PRKG2, PRKG2-AS1, PRKRIP1, PRM3, PRMT1, PRMT3, PRMT5, PRMT5-DT, PRMT6, PRMT7, PRMT9, PROB1, PROM2, PROP1,
PROSER1, PROSER2, PROSER2-AS1, PROSER3, PRP4K, PRPF19, PRPF3, PRPF31, PRPF38A, PRPF38B, PRPF39, PRPF39-DT, PRPF4, PRPF40B, PRPF6, PRPSAP1, PRPSAP2, PRR13, PRR14L, PRR15, PRR15L, PRR16, PRR25, PRR3, PRR5,
PRR7, PRRC1, PRRC2C, PRRG2, PRRG4, PRRT2, PRSS22, PRSS23, PRSS27, PRSS30P, PRTG, PRUNE1, PRUNE2, PRXL2A, PRXL2B, PRXL2C, PSAP, PSD2-AS1, PSEN2, PSENEN, PSKH2, PSMA1, PSMA2, PSMA3, PSMA3-AS1,
PSMA4, PSMA5, PSMA6, PSMB1, PSMB3, PSMB7, PSMC2, PSMC3, PSMC3IP, PSMC4, PSMC5, PSMD10, PSMD12, PSMD13, PSMD2, PSMD4, PSMD6, PSMD7, PSMD7-DT, PSMD8, PSMD9, PSME2, PSME3, PSMG3, PSMG3-AS1,
PSORS1C2, PSPC1, PSPH, PSRC1, PSTK, PSTPIP1, PTAFR, PTBP1, PTBP2, PTBP3, PTCH1, PTDSS1, PTDSS2, PTEN, PTER, PTGER1, PTGES, PTGES3, PTGR1, PTGR2, PTGR3, PTH1R, PTK2, PTK6, PTMA,
PTP4A2, PTPA, PTPDC1, PTPN1, PTPN11, PTPN18, PTPN23, PTPN23-DT, PTPN3, PTPRA, PTPRB, PTPRCAP, PTPRE, PTPRG, PTPRG-AS1, PTPRH, PTRH2, PTTG1, PTTG1IP, PUDP, PUF60, PUM1, PUM2, PUM3, PURB,
PVALB, PVR, PWP1, PXDN, PXMP2, PXN, PXYLP1, PYCR2, PYCR3, PYGB, PYGO2, PYM1, PYROXD2, QARS1, QDPR, QRFPR, QSOX1, QSOX2, QTGAL, QTMAN, QTRT2, R3HDM1, R3HDM2, R3HDM2-DT, RAB10,
RAB11A, RAB11FIP2, RAB12, RAB14, RAB15, RAB17, RAB17-DT, RAB18, RAB19, RAB1B, RAB22A, RAB23, RAB24, RAB26, RAB27A, RAB2B, RAB30, RAB31, RAB32, RAB34, RAB35, RAB35-AS1, RAB37, RAB3B, RAB3D,
RAB3IL1, RAB40C, RAB43, RAB5C, RAB5IF, RAB6A, RAB6C, RAB6C-AS1, RABGAP1, RABL3, RABL6, RAC1, RACGAP1, RACK1, RAD1, RAD17, RAD18, RAD21, RAD23A, RAD50, RAD51AP1, RAD51AP2, RAD51D, RAD52, RAD54B,
RAD54L, RAD9A, RAD9B, RADIL, RAE1, RAET1E, RAET1K, RAF1, RAI1, RAI14, RALB, RALGAPA2, RALGAPB, RALGPS1, RALY, RAN, RANBP1, RANBP17, RANBP3, RANBP3-DT, RANGAP1, RAP1B, RAP1GAP, RAP2C, RAP2C-AS1,
RAPGEF2, RAPGEF3, RAPGEF4, RAPGEF5, RAPGEF6, RAPGEFL1, RAPSN, RARA, RARG, RARS2, RASA2-IT1, RASA3, RASAL1, RASD1, RASGEF1A, RASGEF1C, RASGRF1, RASGRP2, RASGRP3, RASIP1, RASL11A, RASSF1, RASSF1-AS1, RASSF10, RASSF3,
RASSF3-AS1, RASSF4, RAVER1, RB1, RB1-DT, RB1CC1, RBAK, RBAK-RBAKDN, RBBP4, RBBP5, RBBP6, RBBP7, RBBP8, RBBP8NL, RBCK1, RBFADN, RBFOX2, RBIS, RBKS, RBL1, RBL2, RBM12B, RBM12B-DT, RBM15, RBM17,
RBM18, RBM19, RBM20, RBM23, RBM26, RBM26-AS1, RBM28, RBM34, RBM38, RBM42, RBM45, RBM47, RBM4B, RBM6, RBM7, RBMX2, RBP4, RBPJ, RBSN, RBX1, RC3H1, RC3H1-DT, RCAN1, RCBTB1, RCBTB2

Factor: ETV2 (ETS variant transcription factor 2)
